regulation of endothelial cell apoptotic process
Rattus norvegicus, Gene Ontology annotations

Any process that modulates the frequency, rate or extent of endothelial cell apoptotic process.

Identifier: GO:2000351
Synonyms: regulation of apoptosis of endothelial cells; regulation of endothelial cell programmed cell death by apoptosis; regulation of killing of endothelial cells; regulation of programmed cell death of endothelial cells by apoptosis; regulation of programmed cell death, endothelial cells
Parent terms: is a regulation of apoptotic process
Regulates: regulates endothelial cell apoptotic process
Child terms with annotated genes: negative regulation of endothelial cell apoptotic process (37); positive regulation of endothelial cell apoptotic process (33)
Aspect: biological process
Evidence codes: IEA electronic annotation; ISO sequence orthology

Genes annotated directly (2):
- Tek (TEK receptor tyrosine kinase): involved in, IEA
- Tnf (tumor necrosis factor): involved in, IEA; ISO

Shown not to apply (1):
- Mir106b (microRNA 106b): involved in, ISO

Further genes annotated to more specific terms (68):
Abl1, Abl2, Ager, Akr1c3, Angpt1, Angptl4, Bmp4, Braf, Ccl2, Cd160, Cd248, Cd40, Cd40lg, Cdh5, Col18a1, Ecscr, F3, Faslg, Fga, Fgb, Fgf21, Fgg, Gas6, Gata2, Gata3,
Gper1, Icam1, Il10, Il13, Il4, Itga4, Itgb3, Kdr, Krit1, Mapk7, Mir101-2, Mir101a, Mir125a, Mir126a, Mir126b, Mir132, Mir21, Mir24-1, Mir24-2, Mir30b, Mir30e, Mir375, Nfe2l2, Ngfr, Pak4,
Pdcd4, Pdpk1, Plcg1, Prkci, Ptpn1, Ramp2, Rgcc, RT1-M3-1, Scg2, Sema5a, Serpine1, Tert, Tgfb1, Thbs1, Tmem215, Tnfaip3, Tnip2, Xbp1
